Organism: Danio rerio
Source: Alliance of Genome Resources disease annotations
Evidence codes: IEA electronic annotation

Associated genes (1):
- tfap2a (transcription factor AP-2 alpha): implicated via orthology, IEA based on TFAP2A (Hsa)

Disease: branchiooculofacial syndrome
A syndrome that is characterized by low birth weight and growth retardation, bilateral branchial clefts.
Identifier: DOID:0050691
Synonyms: BOFS; BOF syndrome; branchial clefts with characteristic facies, growth retardation, imperforate nasolacrimal duct, and premature aging; branchio oculo facial syndrome; hemangiomatous branchial clefts lip pseudocleft syndrome; lip pseudocleft hemangiomatous branchial cyst syndrome
Parent terms: is a autosomal dominant disease; is a syndrome; is a Multiple Abnormalities
